Gene list: TG(24:1(15Z)/14:0/20:3n6)
Species: Homo sapiens
Database: Harmonizome dataset HMDB Metabolites of Enzymes
Link: http://www.hmdb.ca/metabolites/HMDB51921
Set type: metabolite
Association: protein-metabolite associations by manual literature curation
Measurement: association by literature curation

Genes (34):
PNLIPRP1, MOGAT2, APOA4, SLC27A1, CEL, PNLIP, CES1, MGLL, APOA5, CPT2, LIPA, CPT1A, MTTP, LPL, CETP, PNPLA3, APOA1, DGAT2, CD36, APOB, PNPLA4, CPT1B, P4HB, PNLIPRP2, LIPE,
MOGAT1, LIPG, DGAT1, APOC3, APOE, LIPC, LIPF, MOGAT3, PLB1
